# hindlimb tendon primordium

Organism: Mus musculus
Source: Alliance of Genome Resources curated wild-type expression
Aspect: anatomical structure

Genes expressed here (1):
- Scx (scleraxis scleraxis bHLH transcription factor): (TS23, RNA in situ) PMID:31874220; (TS23, RNA in situ) PMID:12168674

Identifier: EMAPA:38058
Parent terms: is a limb tendon primordium; part of hindlimb
